Gene set: Congenital bilateral absence of the vas deferens
Species: Homo sapiens
Database: Enrichr library Rare Diseases AutoRIF Gene Lists
Set type: genes associated with a disease
Resource: https://amp.pharm.mssm.edu/geneshot/

Genes (41):
CASP8 SPATA16 CASP3 COL18A1 PBX1 HP WT1 GNRHR EDNRA FOXI1 TF BAD HMOX1 STAT3 POLE EHF LAT TG TGFB1 PKD2 SOX9 SPINK1 SLC9A3 NR5A1 BRD3
MAK PRSS1 PANK2 PGD FST DDX4 HNF1B PSD CFTR MTHFR ADGRG2 SYCP3 KIT COIL TGM4 SEMG1
